SMARCD2 (Homo sapiens): relations recorded in curated interaction databases

SMARCD2 interacts with AARSD1 (IntAct) [PMID 25036637]; ACTB (BioGRID) [PMID 35271311, 35831314]; ACTC1 (BioGRID) [PMID 24981860, 30890647]; ACTG1 (BioGRID) [PMID 35271311]; ACTL6A (IntAct/BioGRID/HPRD) [PMID 11780067, 12665591, 24981860, 26344197, 35271311, 35831314]; AR (IntAct/BioGRID) [PMID 33640491, 34585037, 35785414]; ARF6 (BioGRID) [PMID 35271311]; ARID1A (IntAct/BioGRID/HPRD) [PMID 12665591, 22939629, 24981860, 26344197, 30021884, 34591612 and 3 more]; ARID1B (BioGRID) [PMID 24981860, 26344197, 35271311, 35831314]; ARID2 (BioGRID) [PMID 24981860, 35831314]; BAG2 (IntAct) [PMID 25036637]; BAZ1B (BioGRID) [PMID 22939629]; BCL7A (IntAct/BioGRID) [PMID 24981860, 26344197, 28514442, 33961781, 35271311]; BCL7B (BioGRID) [PMID 24981860, 26344197]; BCL7C (IntAct/BioGRID) [PMID 24981860, 26344197, 28514442, 33961781]; BICRA (BioGRID) [PMID 24981860]; BMI1 (BioGRID) [PMID 24457600]; BPTF (BioGRID) [PMID 22939629]; BRCA1 (BioGRID) [PMID 10943845]; BRD2 (BioGRID) [PMID 30554943, 31753913]; BRD3 (BioGRID) [PMID 30554943]; BRD4 (BioGRID) [PMID 30554943, 32416067]; BRD7 (BioGRID) [PMID 24981860, 35271311]; BRD9 (BioGRID) [PMID 24981860]; CACYBP (IntAct) [PMID 25036637].
SMARCD2 interacts with CDC34 (BioGRID) [PMID 29564676]; CFTR (IntAct) [PMID 36012204]; CHD4 (BioGRID) [PMID 35831314]; CHD7 (IntAct/DIP) [PMID 20130577]; CIT (BioGRID) [PMID 31586073]; CRCP (BioGRID) [PMID 33961781]; CUL3 (IntAct/BioGRID) [PMID 21145461, 35563538]; DDIT3 (BioGRID) [PMID 30962207]; DPF1 (BioGRID) [PMID 24981860, 33961781]; DPF2 (IntAct/BioGRID) [PMID 24981860, 26186194, 26344197, 28514442, 28533407, 33961781 and 2 more]; DPF3 (IntAct/BioGRID) [PMID 18765789, 24981860, 26186194, 28514442, 33961781, 35945219]; ECH1 (IntAct) [PMID 29426014]; ECI2 (IntAct) [PMID 29426014]; ELF4 (IntAct/BioGRID) [PMID 35140242]; ELF5 (IntAct/BioGRID) [PMID 35140242]; ERG (IntAct/BioGRID) [PMID 35140242]; ESR1 (BioGRID) [PMID 33731348]; ESR2 (BioGRID) [PMID 29509190]; ETS1 (IntAct/BioGRID) [PMID 35140242]; ETV4 (IntAct/BioGRID) [PMID 35140242]; EZH2 (BioGRID) [PMID 27634302]; FAM168A (BioGRID) [PMID 33961781]; FANCA (BioGRID) [PMID 28215707]; FEV (IntAct/BioGRID) [PMID 35140242]; FKBP5 (IntAct) [PMID 25036637].
SMARCD2 interacts with FLI1 (BioGRID) [PMID 30962207]; FOS (IntAct/BioGRID) [PMID 35140242]; FOXC1 (BioGRID) [PMID 34551306]; FOXI1 (IntAct/BioGRID) [PMID 35140242]; GATA2 (IntAct/BioGRID) [PMID 35140242]; GATA3 (IntAct/BioGRID) [PMID 35140242]; GATA4 (BioGRID) [PMID 35182466]; GATAD2B (BioGRID) [PMID 35831314]; GCM1 (IntAct/BioGRID) [PMID 35140242]; GRB2 (IntAct) [PMID 17474147]; H2AX (BioGRID) [PMID 28242625]; H2AZ1 (BioGRID) [PMID 28242625]; H2BC21 (BioGRID) [PMID 35271311]; H3-3A (BioGRID) [PMID 36089195]; H3-3B (BioGRID) [PMID 36089195]; HAPSTR1 (BioGRID) [PMID 33660365]; HDAC1 (BioGRID) [PMID 35831314]; HDAC2 (BioGRID) [PMID 35831314]; HDGFL2 (BioGRID) [PMID 33961781]; HIF1AN (IntAct) [PMID 29426014]; HNF4A (IntAct/BioGRID) [PMID 35140242]; HNRNPC (BioGRID) [PMID 35831314]; HNRNPD (BioGRID) [PMID 26318153]; IKZF1 (BioGRID) [PMID 30760870, 35583604]; IKZF3 (BioGRID) [PMID 30760870, 35583604].
SMARCD2 interacts with IRF1 (IntAct/BioGRID) [PMID 35140242]; JMJD6 (IntAct) [PMID 24498420]; JUN (IntAct) [PMID 25609649]; KLF4 (IntAct/BioGRID) [PMID 35140242]; KLF5 (IntAct/BioGRID) [PMID 35140242]; KPNA1 (IntAct/BioGRID) [PMID 26496610, 33961781]; KPNA2 (BioGRID) [PMID 33961781]; KYNU (BioGRID) [PMID 22939629]; LBX1 (HPRD) [PMID 12665591]; LEFTY2 (HPRD) [PMID 12665591]; LHX1 (IntAct/BioGRID) [PMID 35140242]; LHX2 (IntAct/BioGRID) [PMID 35140242]; LHX3 (IntAct/BioGRID) [PMID 35140242]; LHX4 (IntAct/BioGRID) [PMID 35140242]; LHX8 (IntAct/BioGRID) [PMID 35140242]; MACROH2A1 (BioGRID) [PMID 28242625]; MBD2 (BioGRID) [PMID 35831314]; MBD3 (BioGRID) [PMID 35831314]; MDC1 (BioGRID) [PMID 26344197]; MKI67 (IntAct/BioGRID) [PMID 26949251]; MLF1 (IntAct) [PMID 25036637]; MLF2 (IntAct) [PMID 25036637]; MLLT1 (BioGRID/HPRD) [PMID 12665591, 35831314]; MTA2 (BioGRID) [PMID 35831314]; MYC (BioGRID) [PMID 30415952, 35013218].
SMARCD2 interacts with MYCN (BioGRID) [PMID 35013218]; MYOD1 (IntAct/BioGRID) [PMID 35140242]; NEURL4 (IntAct) [PMID 29426014]; NFATC1 (BioGRID) [PMID 27637333]; NFATC2 (BioGRID) [PMID 27637333]; NFIA (IntAct/BioGRID) [PMID 35140242]; NFIB (IntAct/BioGRID) [PMID 35140242]; NFIC (IntAct/BioGRID) [PMID 35140242]; NFIX (IntAct/BioGRID) [PMID 35140242]; NOTCH2NLA (BioGRID) [PMID 25416956]; NR2C2 (BioGRID) [PMID 30463901]; NR4A1 (BioGRID) [PMID 33087562]; NTRK1 (BioGRID) [PMID 25921289]; NUDCD2 (BioGRID) [PMID 22939629]; NUP153 (IntAct/BioGRID) [PMID 26496610]; NUP50 (IntAct/BioGRID) [PMID 26186194, 28514442, 33961781]; OGT (BioGRID) [PMID 32994395]; PARP1 (DIP) [PMID 20130577]; PAX6 (IntAct/BioGRID) [PMID 35140242]; PAX7 (IntAct/BioGRID) [PMID 35140242]; PAX8 (IntAct/BioGRID) [PMID 35140242]; PAX9 (IntAct/BioGRID) [PMID 35140242]; PBRM1 (IntAct/DIP/BioGRID) [PMID 11780067, 20130577, 24981860, 35831314]; PCM1 (IntAct/BioGRID) [PMID 26638075]; PHF10 (IntAct/BioGRID) [PMID 24981860, 35271311].
SMARCD2 interacts with PLEKHA4 (BioGRID) [PMID 31091453]; PPIA (BioGRID) [PMID 33961781]; PRKN (BioGRID) [PMID 35256949, 35509820]; PRMT5 (BioGRID) [PMID 35831314]; PSMD2 (IntAct) [PMID 25036637]; PTGES3L-AARSD1 (IntAct) [PMID 25036637]; PTPN1 (IntAct/BioGRID) [PMID 26496610]; QPRT (IntAct/BioGRID) [PMID 26186194, 28514442]; RAF1 (IntAct/BioGRID) [PMID 36244648, 37045861]; RBBP4 (BioGRID) [PMID 35831314]; RBBP5 (BioGRID) [PMID 22939629]; RBPJ (BioGRID) [PMID 36129980]; RECQL4 (BioGRID) [PMID 29229926]; RELB (IntAct/BioGRID) [PMID 14743216, 28514442, 33961781]; RET (BioGRID) [PMID 26638075]; RNF2 (BioGRID) [PMID 24457600]; SAMHD1 (IntAct/BioGRID) [PMID 26496610]; SIN3A (BioGRID) [PMID 35831314]; SIRT1 (BioGRID) [PMID 22939629]; SIRT6 (BioGRID) [PMID 34244565]; SMAD2 (BioGRID) [PMID 27703004]; SMARCA2 (BioGRID) [PMID 14559996, 22939629, 24981860, 26344197, 31753913, 35271311 and 1 more]; SMARCA4 (IntAct/DIP/BioGRID) [PMID 11780067, 12368262, 14559996, 20130577, 22939629, 24981860 and 6 more]; SMARCAD1 (BioGRID) [PMID 21549307]; SMARCB1 (IntAct/DIP/BioGRID/HPRD) [PMID 11780067, 12665591, 20130577, 22939629, 24981860, 26344197 and 6 more].
SMARCD2 interacts with SMARCC1 (IntAct/BioGRID/HPRD) [PMID 11780067, 12665591, 22939629, 24981860, 26344197, 35271311 and 1 more]; SMARCC2 (IntAct/DIP/BioGRID/HPRD) [PMID 11780067, 12665591, 20130577, 20305087, 22939629, 24981860 and 5 more]; SMARCD1 (IntAct/BioGRID/HPRD) [PMID 11780067, 12665591, 20305087, 22939629, 24981860, 26186194 and 3 more]; SMARCD3 (IntAct/DIP/BioGRID) [PMID 18765789, 20130577, 24981860]; SMARCE1 (IntAct/BioGRID) [PMID 11780067, 20305087, 22939629, 24981860, 26186194, 26344197 and 4 more]; SNIP1 (BioGRID) [PMID 35945219]; SOX17 (IntAct/BioGRID) [PMID 35140242]; SOX2 (IntAct/BioGRID) [PMID 35140242]; SOX7 (IntAct) [PMID 35016035]; SOX9 (IntAct/BioGRID) [PMID 35140242]; SP7 (IntAct/BioGRID) [PMID 35140242]; SS18 (IntAct/BioGRID) [PMID 24981860, 26186194, 26344197, 28514442, 33961781, 35271311]; SS18L1 (BioGRID) [PMID 24981860]; SS18L2 (BioGRID) [PMID 33961781]; SSX2 (BioGRID) [PMID 24981860, 26186194, 26344197, 28514442, 33961781, 35271311]; SSX2B (BioGRID) [PMID 24981860, 26186194, 26344197, 28514442, 33961781, 35271311]; STAU1 (BioGRID) [PMID 36232890]; STK11IP (BioGRID) [PMID 24981860]; STUB1 (IntAct) [PMID 25036637]; SUZ12 (BioGRID) [PMID 27634302]; TBL1X (BioGRID) [PMID 26344197]; TBL1XR1 (BioGRID) [PMID 26344197]; TBR1 (IntAct/BioGRID) [PMID 35140242]; TBXT (IntAct/BioGRID) [PMID 35140242]; TEAD1 (IntAct/BioGRID) [PMID 35140242].
SMARCD2 interacts with TEX13A (IntAct/BioGRID) [PMID 28514442, 33961781]; TEX13B (BioGRID) [PMID 33961781]; TIPARP (BioGRID) [PMID 35439318]; TLX1 (IntAct/BioGRID) [PMID 35140242]; TOP2B (BioGRID) [PMID 22939629]; TP53 (BioGRID) [PMID 20308539]; TP53BP1 (BioGRID) [PMID 29656893]; TP63 (BioGRID) [PMID 20308539]; TP73 (BioGRID) [PMID 20308539]; TRIM25 (BioGRID) [PMID 29117863]; TRIM28 (BioGRID) [PMID 29955894]; UBE2L3 (IntAct) [PMID 20148946]; UNKL (IntAct/BioGRID) [PMID 20148946]; UPF2 (BioGRID) [PMID 26344197]; WWP2 (BioGRID) [PMID 31048545, 33961781]; XRN1 (BIND/IntAct/BioGRID/HPRD) [PMID 15231747]; ZRANB1 (BioGRID) [PMID 35944360].
SMARCD2 is in a complex with ACTB (IntAct/CORUM) [PMID 9843504, 9845365, 10884406, 11073988, 11790558, 12620226 and 6 more]; ACTL6A (IntAct/CORUM) [PMID 9843504, 9845365, 10884406, 10943845, 11073988, 11238380 and 11 more]; ACTL6B (IntAct) [PMID 9843504, 9845365, 10884406, 11073988, 11790558, 12620226 and 5 more]; ARID1A (IntAct/CORUM) [PMID 9843504, 9845365, 10884406, 10943845, 11073988, 11238380 and 10 more]; ARID1B (IntAct/CORUM) [PMID 9843504, 9845365, 10884406, 11073988, 11790558, 12620226 and 6 more]; ARID2 (IntAct/CORUM) [PMID 9843504, 9845365, 10884406, 11073988, 11780067, 11790558 and 5 more]; BRCA1 (CORUM) [PMID 10943845]; BRD7 (IntAct) [PMID 9843504, 9845365, 10884406, 11073988, 11790558, 12620226 and 4 more]; CHD4 (CORUM) [PMID 16217013]; DPF2 (CORUM) [PMID 16217013]; DPF3 (IntAct) [PMID 9843504, 9845365, 10884406, 11073988, 11790558, 12620226 and 5 more]; GATAD2B (CORUM) [PMID 16217013]; HDAC1 (CORUM) [PMID 11238380, 16217013]; HDAC2 (CORUM) [PMID 11238380, 14559996, 16217013]; HNRNPC (CORUM) [PMID 16217013]; MBD2 (CORUM) [PMID 16217013]; MBD3 (CORUM) [PMID 16217013]; MLLT1 (CORUM) [PMID 12665591]; MTA2 (CORUM) [PMID 16217013]; PBRM1 (IntAct/CORUM) [PMID 9843504, 9845365, 10884406, 11073988, 11780067, 11790558 and 5 more]; PHF10 (IntAct) [PMID 9843504, 9845365, 10884406, 11073988, 11790558, 12620226 and 4 more]; PRMT5 (CORUM) [PMID 11238380, 14559996]; RBBP4 (CORUM) [PMID 11238380, 16217013]; SIN3A (CORUM) [PMID 11238380, 14559996]; SMARCA2 (IntAct/CORUM) [PMID 9843504, 9845365, 10884406, 10943845, 11073988, 11238380 and 8 more].
SMARCD2 is in a complex with SMARCA4 (IntAct/CORUM) [PMID 9843504, 9845365, 10884406, 10943845, 11073988, 11238380 and 10 more]; SMARCB1 (IntAct/CORUM) [PMID 9843504, 9845365, 10884406, 10943845, 11073988, 11238380 and 11 more]; SMARCC1 (IntAct/CORUM) [PMID 9843504, 9845365, 10884406, 10943845, 11073988, 11238380 and 11 more]; SMARCC2 (IntAct/CORUM) [PMID 9843504, 9845365, 10884406, 10943845, 11073988, 11238380 and 11 more]; SMARCD1 (IntAct/CORUM) [PMID 9843504, 9845365, 10884406, 11073988, 11238380, 11780067 and 9 more]; SMARCD3 (IntAct/CORUM) [PMID 9843504, 9845365, 10884406, 11073988, 11238380, 11790558 and 6 more]; SMARCE1 (IntAct/CORUM) [PMID 9843504, 9845365, 10884406, 10943845, 11073988, 11238380 and 11 more].